Disease: pyelonephritis
Species: Danio rerio
Database: Alliance of Genome Resources disease annotations
Description: Inflammation of the KIDNEY involving the renal parenchyma (the NEPHRONS); KIDNEY PELVIS; and KIDNEY CALICES. It is characterized by ABDOMINAL PAIN; FEVER; NAUSEA; VOMITING; and occasionally DIARRHEA.
Identifier: DOID:11400
Synonyms: Necrotizing Pyelonephritis; Pyelonephritis, Acute Necrotizing
Parent terms: is a interstitial nephritis; is a pyelitis
Child terms with annotated genes: acute pyelonephritis (5)
Evidence codes: IEA electronic annotation

Associated genes (19):
- bfb (complement component bfb): marker via orthology, IEA based on CFB (Hsa)
- ambp (alpha-1-microglobulin/bikunin precursor): marker via orthology, IEA based on AMBP (Hsa)
- calca (calcitonin related polypeptide alpha): marker via orthology, IEA based on CALCA (Hsa)
- b2m (beta-2-microglobulin): marker via orthology, IEA based on B2m (Rno)
- tlr1 (toll-like receptor 1): implicated via orthology, IEA based on TLR1 (Hsa)
- cyb5a (cytochrome b5 type A (microsomal)): marker via orthology, IEA based on Cyb5a (Rno)
- cfbl (complement factor b, like): marker via orthology, IEA based on CFB (Hsa)
- crp7 (C-reactive protein 7): marker via orthology, IEA based on Crp (Rno)
- crp3 (C-reactive protein 3): marker via orthology, IEA based on Crp (Rno)
- zmp:0000001138 (zmp:0000001138): marker via orthology, IEA based on B2m (Rno)
- apcs (amyloid P component, serum): marker via orthology, IEA based on Crp (Rno)
- crp4 (C-reactive protein 4): marker via orthology, IEA based on Crp (Rno)
- pgfb (placental growth factor b): marker via orthology, IEA based on PGF (Hsa)
- cfb (complement factor B): marker via orthology, IEA based on CFB (Hsa)
- pgfa (placental growth factor a): marker via orthology, IEA based on PGF (Hsa)
- il1fma (interleukin-1 family member A): marker via orthology, IEA based on IL1RN (Hsa)
- crp6 (C-reactive protein 6): marker via orthology, IEA based on Crp (Rno)
- bmp7b (bone morphogenetic protein 7b): marker via orthology, IEA based on Bmp7 (Rno)
- ace (angiotensin I converting enzyme (peptidyl-dipeptidase A) 1): marker via orthology, IEA based on ACE (Hsa)

Further genes annotated to more specific terms (5):
- cxcl8b.1 (C-X-C motif chemokine ligand 8b, tandem duplicate 1)
- cxcl8b.3 (C-X-C motif chemokine ligand 8b, tandem duplicate 3)
- cxcl8a (C-X-C motif chemokine ligand 8a)
- rbp4 (retinol binding protein 4, plasma)
- cxcr2 (C-X-C motif chemokine receptor 2)
